Gene list: Congenital Duplication Of Uterus
Species: Homo sapiens
Database: Enrichr library GeDiPNet 2023
Set type: genes associated with a disease
Resource: http://gedipnet.bicnirrh.res.in/

Genes (9):
AXIN1 DYNC2H1 DYNC2I1 DYNC2I2 GATA3 HOXA13 IFT80 INTU WDR35
